Organism: Mus musculus
Source: miEAA, miRTarBase mature

microRNAs (8):
- mmu-miR-324-3p
- mmu-miR-466i-3p
- mmu-miR-669f-3p
- mmu-miR-3473c
- mmu-miR-136-5p
- mmu-miR-582-5p
- mmu-let-7b-5p
- mmu-miR-511-3p

microRNA set: Rock2
